Organism: Mus musculus
Source: MSigDB 2026.2.Mm, BioCarta pathways

Members (12):
- Rhoa (ras homolog family member A)
- Itgb1 (integrin beta 1 (fibronectin receptor beta))
- Capns1 (calpain, small subunit 1)
- Sptan1 (spectrin alpha, non-erythrocytic 1)
- Itga1 (integrin alpha 1)
- Capn1 (calpain 1)
- Actn2 (actinin alpha 2)
- Itgb3 (integrin beta 3)
- Ezr (ezrin)
- Acta1 (actin alpha 1, skeletal muscle)
- Tln1 (talin 1)
- Actn3 (actinin alpha 3)

Set: BIOCARTA_UCALPAIN_PATHWAY
uCalpain and friends in Cell spread. The mammalian calpain gene family curently contains 13 distinct large subunit products most of which complex with one of two smaller 30kDa subunits. ( An excellent introduction to the Calpain family can be found on a web site created by Valery Thompson http://ag.arizona.edu/calpains/index.html ) Spreading cells display newly transiently formed integrin adhesion clusters containing Calpain1 (mu-Calpain), cleaved Talin, B3-Integrin and SPTAN1(Spectrin). Recruitment of Rac to these clusters leads to the activation of Rac and the formation of Rac-induced Focal clusters. The Calpain1 in the integrin clusters initially inactivates RhoA allowing for the formation of lamellipodia. The subsequent activation of newly synthesized RhoA transforms these clusters into Focal Adhesion Complexes and the formation of contractile actin-myosin stress fibers. These mature adhesions do not contain calpain.
